# cobinamide phosphate guanylyltransferase activity

Organism: Escherichia coli K-12
Source: Gene Ontology annotations
Aspect: molecular function
Evidence codes: IEA electronic annotation; ISS sequence or structural similarity

Catalysis of the reaction: adenosylcobinamide phosphate + GTP + 2 H+ = adenosylcobinamide-GDP + diphosphate.

Genes annotated directly (1):
- cobU (cobinamide-P guanylyltransferase/cobinamide kinase): enables, IEA; ISS PMID:7592411

Identifier: GO:0008820
Synonyms: adenosylcobinamide-phosphate guanylyltransferase activity; GTP:adenosylcobinamide-phosphate guanylyltransferase activity; GTP:cobinamide phosphate guanylyltransferase activity
Parent terms: is a guanylyltransferase activity
